Organism: Macaca mulatta
Source: Gene Ontology annotations
Aspect: molecular function
Evidence codes: IBA biological aspect of ancestor; IEA electronic annotation

Genes annotated directly (4):
- AMBN (ameloblastin): enables, IEA
- AMELX (amelogenin X-linked): enables, IEA; IBA
- AMELY (amelogenin Y-linked): enables, IBA; IEA
- RUFY3 (RUN and FYVE domain containing 3): enables, IBA

GO term: structural constituent of tooth enamel
The action of a molecule that contributes to the structural integrity of tooth enamel.
Identifier: GO:0030345
Parent terms: is a extracellular matrix structural constituent conferring compression resistance
